Organism: Rattus norvegicus
Source: miEAA, miRWalk GO mature

microRNAs (3):
rno-miR-378a-3p, rno-miR-133b-3p, rno-miR-320-3p

microRNA set: GO0043409 negative regulation of mapk cascade
